Organism: Homo sapiens
Source: Human Phenotype Ontology gene annotations

Genes with this phenotype in their diseases (2):
- CLTRN (collectrin, amino acid transport regulator): Hartnup disease (ORPHA:2116, very frequent)
- SLC6A19 (solute carrier family 6 member 19): Hartnup disease (ORPHA:2116, very frequent); Hartnup disease (OMIM:234500, 1/1)

Phenotype: Neutral hyperaminoaciduria
The presence of an abnormally increased concentration of neutral amino acids in the urine. The neutral amino acids are tryptophan, alanine, asparagine, glutamine, histidine, isoleucine, leucine, phenylalanine, serine, threonine, tyrosine and valine.
Identifier: HP:0008353
Parent terms: is a Increased proteinogenic amino acid level in urine
